ATPAF1
Homo sapiens, miEAA, NPInter mature

microRNAs (38):
hsa-miR-495-3p, hsa-miR-374a-3p, hsa-miR-551b-3p, hsa-miR-26b-3p, hsa-miR-19b-1-5p, hsa-miR-491-3p, hsa-miR-134-5p, hsa-miR-579-3p, hsa-miR-1291, hsa-miR-568, hsa-miR-26a-2-3p, hsa-miR-1227-3p, hsa-miR-146b-3p, hsa-miR-296-3p, hsa-miR-191-3p, hsa-miR-539-5p, hsa-miR-584-5p, hsa-miR-19a-3p, hsa-miR-633, hsa-miR-4314, hsa-miR-3144-3p, hsa-miR-138-2-3p, hsa-miR-362-5p, hsa-miR-4330, hsa-miR-361-3p,
hsa-miR-767-3p, hsa-miR-3118, hsa-miR-4465, hsa-miR-920, hsa-miR-137-3p, hsa-miR-486-3p, hsa-miR-520h, hsa-miR-944, hsa-miR-1297, hsa-miR-4300, hsa-miR-329-3p, hsa-miR-520g-3p, hsa-miR-2115-3p
